Organism: Danio rerio
Source: FishEnrichr library GO Biological Process 2018
Set type: genes annotated to a Gene Ontology biological process

Genes (47):
esrp1, rbm28, usb1, si:ch211-69b7, hmga1a, hnrnpdl, slirp, ahnak, hnrnpabb, tardbpa, sf3b4, msi1a, ints5, hnrnpa0a, tra2b, rbm38, rbm24a, hnrnpd, hnrnpa0b, hnrnpa3, usp39, kctd15a, LOC101883902, znf326, msi1,
esrp2, rbfox1, srrm4, cirbpa, msi2a, tardbp, msi2b, ints11, rbm14b, rbfox2, rbm24b, cirbpb, dazap1, zgc:165603, pabpc1b, tra2a, hnrnpa1b, rbfox1l, brdt, hnrnpa1a, hnrnpaba, si:ch211-125o16

Set: regulation of RNA metabolic process (GO:0051252)
